Regulator (lncRNA or gene): LOXL1-AS1 (LOXL1 antisense RNA 1)
Species: Homo sapiens
Database: LncTarD

Positively regulated targets (21):
- SEMA7A (semaphorin 7A (JohnMiltonHagen blood group)): Pancreatic cancer, ceRNA(miR-28-5p), cancer progression(+); PMID 31732974
- MYBL2 (MYB proto-oncogene like 2): Lung adenocarcinoma, ceRNA(miR-423-5p),transcriptional regulation, cell proliferation(+);cell migration(+);apoptosis process(-); PMID 31758653
- HMGA2 (high mobility group AT-hook 2): Osteoporosis, ceRNA(miR-196a-5p), cell differentiation(+); PMID 32651705
- STAT3 (signal transducer and activator of transcription 3): Atherosclerosis, ceRNA(miR-515-5p), cell proliferation(+);cell migration(+);apoptosis process(-); PMID 32453072
- Cyclin D1: Choriocarcinoma, cell migration(-); PMID 33278425
- KDM5C (lysine demethylase 5C): Osteoarthritis, ceRNA(miR-423-5p), cell proliferation(+);inflammatory response(+);(+);apoptosis process(-); PMID 32679142
- YY1 (YY1 transcription factor): Hepatocellular carcinoma, ceRNA(miR-3614-5p), cell proliferation(+);cell migration(+);cell invasion(+);apoptosis process(-);; PMID 34863279
- MMP2 (matrix metallopeptidase 2): Choriocarcinoma, cell migration(-); PMID 33278425
- PIK3CA (phosphatidylinositol-4,5-bisphosphate 3-kinase catalytic subunit alpha): Gastric cancer, ceRNA(miR-142-5p), cell growth(+);cell metastasis(+); PMID 31908498
- USF1 (upstream transcription factor 1): Gastric cancer, ceRNA(miR-708-5p), tumorigenesis(+);cell stemness(+);cell proliferation(+);cell migration(+);epithelial to mesenchymal transition(+);cell growth(+); PMID 31468594
- RHOXF2 (Rhox homeobox family member 2): Non-small cell lung cancer, ceRNA(miR-3128), cancer progression(+);cell proliferation(+);cell invasion(+);cell migration(+); PMID 32636639
- CCND1 (cyclin D1): Prostate cancer, ceRNA(miR-541-3p), cell proliferation(-);cell cycle(-); Prostate cancer, ceRNA(miR-541-3p), cell proliferation(+);cell cycle(+); PMID 30278884
- VMA21 (vacuolar ATPase assembly factor VMA21): Ovarian cancer, ceRNA(miR-18b-5p), cell growth(+);cell migration(+);cell invasion(+); PMID 32058209
- EGFR (epidermal growth factor receptor): Prostate cancer, cell proliferation(+);cell migration(+);cell invasion(+);apoptosis process(-);chemoresistance(+);tumorigenesis(+); PMID 31188543
- PI3K: Medulloblastoma, cell proliferation(+);cell metastasis(+); PMID 30050750
- NFIB (nuclear factor I B): Liver cancer, ceRNA(miR-377-3p), glucose metabolic process(+);cell proliferation(+);cell migration(+);epithelial to mesenchymal transition(+); PMID 34267816
- SNX16 (sorting nexin 16): Coronary heart disease, ceRNA(miR-16-5p), cell pyroptosis(+); PMID 34633594
- AKT1 (AKT serine/threonine kinase 1): Medulloblastoma, cell proliferation(+);cell metastasis(+); PMID 30050750
- MMP14 (matrix metallopeptidase 14): Malignant glioma, ceRNA(miR-374b-5p), cell proliferation(+);cell migration(+);cell invasion(+); PMID 34890108
- RAP1B (RAP1B, member of RAS oncogene family): Endometrial cancer, ceRNA(miR-28-5p), cancer progression(+);cell proliferation(+);cell migration(+);cell invasion(+);apoptosis process(-); PMID 32006897
- MMP9 (matrix metallopeptidase 9): Choriocarcinoma, cell migration(-); PMID 33278425

Negatively regulated targets (2):
- miR-515-5p: Choriocarcinoma, sponge, cell proliferation(-);cell migration(-);NF-kB signaling pathway(-); PMID 33278425
- miR-143-3p: Breast cancer, sponge, cell proliferation(-);cell invasion(-);cell migration(-);apoptosis process(+); PMID 31841194
